Chronic Intermittent Hypoxia
Homo sapiens, Rat Genome Database disease ontology annotations

This condition involves repetitive cycles of hypoxia and normoxia, which resembles the fluctuation of oxygen saturation in obstructive sleep apnea.

Identifier: DOID:9000288
Synonyms: CIH
Parent terms: is a Brain Hypoxia
Evidence codes: ISO sequence orthology

Genes annotated directly (32):
- HK2 (hexokinase 2): ISO PMID:24525799
- INS (insulin): ISO PMID:23709585
- VIM (vimentin): ISO PMID:32416216
- EPAS1 (endothelial PAS domain protein 1): ISO PMID:32416216
- FADD (Fas associated via death domain): treatment, ISO PMID:26769958
- REN (renin): ISO PMID:32416216
- CCL2 (C-C motif chemokine ligand 2): ISO PMID:32626927
- VCAM1 (vascular cell adhesion molecule 1): ISO PMID:32626927
- HIF3A (hypoxia inducible factor 3 subunit alpha): ISO PMID:32416216
- HSPA5 (heat shock protein family A (Hsp70) member 5): ISO PMID:32416216
- BCL2 (BCL2 apoptosis regulator): treatment, ISO PMID:26769958
- TLR4 (toll like receptor 4): treatment, ISO PMID:32626927
- AGT (angiotensinogen): ISO PMID:24036592
- CYP1A1 (cytochrome P450 family 1 subfamily A member 1): ISO PMID:32416216
- HIF1A (hypoxia inducible factor 1 subunit alpha): ISO PMID:32416216
- IL1B (interleukin 1 beta): ISO PMID:32626927
- FN1 (fibronectin 1): ISO PMID:32416216
- HK1 (hexokinase 1): ISO PMID:24525799
- BNIP3 (BCL2 interacting protein 3): ISO PMID:24990154
- AGTR1 (angiotensin II receptor type 1): ISO PMID:32416216
- VEGFA (vascular endothelial growth factor A): ISO PMID:32416216
- TNF (tumor necrosis factor): ISO PMID:32626927
- LPL (lipoprotein lipase): treatment, ISO PMID:29968701
- MAP1LC3A (microtubule associated protein 1 light chain 3 alpha): ISO PMID:24990154
- ICAM1 (intercellular adhesion molecule 1): ISO PMID:32626927
- RELA (RELA proto-oncogene, NF-kB subunit): ISO PMID:32416216; ISO PMID:32626927
- BECN1 (beclin 1): ISO PMID:24990154
- ACE (angiotensin I converting enzyme): ISO PMID:24036592
- ARNT (aryl hydrocarbon receptor nuclear translocator): ISO PMID:32416216
- AHR (aryl hydrocarbon receptor): ISO PMID:32416216
- BAX (BCL2 associated X, apoptosis regulator): treatment, ISO PMID:26769958
- PCK1 (phosphoenolpyruvate carboxykinase 1): ISO PMID:32416216
